Organism: Danio rerio
Source: FishEnrichr library Phenotype GeneRIF Predicted zscore
Set type: genes predicted for the term from their co-expression with genes already linked to it

Genes (116):
ahctf1, ambra1b, apela, arf5, aurka, aurkb, bmb, bmp15, bmp2b, bms1, brca2, buc, caprin2, ccnd1, cdc25b, cdc6, cdh1, cdk2, cdt1, cdx4, cfdp1, cnot8, cnp, ctcf, cyp11a1.1,
ddx27, ddx39ab, desi2, dkc1, dpy30, dtl, dvl2, elavl1a, elavl2, epcam, esco2, etv4, ezh2, fbl, fdx1, gar1, gata2a, gdf3, hcfc1a, hdac1, hells, her11, her5, hes6, hmmr,
irag2, jmjd6, kri1, leo1, lnx2b, mapk14a, med27, metap2b, mid1ip1l, mkks, msgn1, mylipa, nanog, ncapd2, ncaph, nipblb, nop10, nucleolin, nus1, nxt2, pak4, pi4k2b, plk1, pnn, polr1c,
polr1d, pou5f3, prmt6, psenen, ptmab, rac1a, racgap1, rarab, rbpja, rln1, ror2, rrm2, ruvbl1, ruvbl2, ryk, sae1, sall4, sass6, selenoh, slc25a25a, slc43a1a, smad2, smad5, smyd5, snai1a,
snu13b, snw1, sox19b, sp1, ssrp1a, tbx16, tdgf1, tmprss4a, tnpo2a, ttk, uhrf1, unga, vox, vrtn, wdr43, wnt8a

Gene set: mRNA transcription by RNA polymerase II
